Organism: Mus musculus
Source: miEAA, GO Annotations indirect mature

microRNAs (9):
mmu-miR-1192 mmu-miR-15a-5p mmu-miR-3470a mmu-miR-3470b mmu-miR-878-3p mmu-miR-3097-3p mmu-miR-452-3p mmu-miR-495-3p mmu-miR-717

microRNA set: translation reinitiation (GO:0002188)
